# establishment of protein localization to telomere

Organism: Homo sapiens
Source: miEAA, miRPathDB GO Biological process mature

microRNAs (1):
hsa-miR-18a-5p
